BL5046 (POLA2)
Homo sapiens, Harmonizome dataset NURSA Protein Complexes

Set type: protein complex
Association: protein-protein complex associations by identification of protein in complex recovered using IP-MS
Measurement: protein complex by immuno-precipitation followed by mass spectrometry

Genes (46):
- TUBB4B (tubulin beta 4B class IVb)
- ACACA (acetyl-CoA carboxylase alpha)
- HSPA6 (heat shock protein family A (Hsp70) member 6)
- PDHX (pyruvate dehydrogenase complex component X)
- TARDBP (TAR DNA binding protein)
- TUBB (tubulin beta class I)
- HSPA5 (heat shock protein family A (Hsp70) member 5)
- WDR19 (WD repeat domain 19)
- DLD (dihydrolipoamide dehydrogenase)
- DLST (dihydrolipoamide S-succinyltransferase)
- LMNA (lamin A/C)
- FKBP15 (FKBP prolyl isomerase family member 15)
- TUBA3E (tubulin alpha 3e)
- NUMA1 (nuclear mitotic apparatus protein 1)
- RTN2 (reticulon 2)
- OGDH (oxoglutarate dehydrogenase)
- DDX17 (DEAD-box helicase 17)
- MCCC1 (methylcrotonyl-CoA carboxylase subunit 1)
- HSPA1B (heat shock protein family A (Hsp70) member 1B)
- RUVBL1 (RuvB like AAA ATPase 1)
- DBT (dihydrolipoamide branched chain transacylase E2)
- NUCLEOLIN (nucleolin multifunctional protein)
- ZNF48 (zinc finger protein 48)
- RUVBL2 (RuvB like AAA ATPase 2)
- FHL3 (four and a half LIM domains 3)
- DLAT (dihydrolipoamide S-acetyltransferase)
- SPACA7 (sperm acrosome associated 7)
- HSPA8 (heat shock protein family A (Hsp70) member 8)
- RGS22 (regulator of G protein signaling 22)
- DCD (dermcidin)
- HSPA2 (heat shock protein family A (Hsp70) member 2)
- FLG2 (filaggrin 2)
- TK1 (thymidine kinase 1)
- PDE4DIP (phosphodiesterase 4D interacting protein)
- TBL1XR1 (TBL1X/Y related 1)
- EEF1A2 (eukaryotic translation elongation factor 1 alpha 2)
- B3GLCT (beta 3-glucosyltransferase)
- EXOSC6 (exosome component 6)
- PRPF19 (pre-mRNA processing factor 19)
- SPIRE2 (spire type actin nucleation factor 2)
- MID1IP1 (MID1 interacting protein 1)
- TUBB2A (tubulin beta 2A class IIa)
- GTF2H2C_2 (GTF2H2 family member C, copy 2)
- DNAH2 (dynein axonemal heavy chain 2)
- LILRB2 (leukocyte immunoglobulin like receptor B2)
- TOP2A (DNA topoisomerase II alpha)
